PD080728
Homo sapiens, Probes & Drugs

Targets (4):
- CTSB (cathepsin B): biochemical pActivity 5.33
- CTSK (cathepsin K): biochemical pActivity 9.4
- CTSL (cathepsin L): biochemical pActivity 5.52
- CTSS (cathepsin S): biochemical pActivity 6.22
